Organism: Mus musculus (genes given as human orthologs)
Source: Harmonizome dataset MPO Gene-Phenotype Associations
Set type: phenotype
Association: gene-phenotype associations from phenotyping studies of knockout mice
Measurement: association by various assays depending on phenotype

Genes (54):
ACVR1, ACVR1B, APC, APEX1, ATAD3A, BMPR1A, BMPR2, BPTF, CDC42, COPS3, CRB2, CTNNB1, CXXC1, DAB2, DIDO1, ECSIT, FERMT2, FGF8, FKTN, FOXD3, GATA6, GTF2I, HIF1A, HNF1B, HTT,
ILK, KIF16B, LIN9, MESD, NANOG, NBN, PIK3C3, POFUT2, PRICKLE1, PRKCI, RAC1, RAD51, RANGAP1, RNF2, RYBP, SALL4, SERPINB5, SMAD1, SMAD2, SMAD4, SOX2, TAF10, TBXT, TFAP2C, TPT1,
TXNRD1, UBA3, WNT3, ZIC3

Gene list: abnormal embryonic epiblast morphology
any structural anomaly of the transient structure derived from the inner cell mass which lies above the hypoblast; the epiblast tissue gives rise to the three primary germ layers (ectoderm, definitive endoderm, and mesoderm) and to the extraembryonic mesoderm of the visceral yolk sac, the allantois, and the amnion (Mammalian Phenotype Ontology, MP_0003886)
Link: http://www.informatics.jax.org/searches/Phat.cgi?id=MP:0003886
